GO term: 5'-(N(7)-methyl 5'-triphosphoguanosine)-[mRNA] diphosphatase activity
Species: Sus scrofa
Database: Gene Ontology annotations
Description: Catalysis of the reaction: a 5'-end (N2,N2,N7-trimethyl 5'-triphosphoguanosine)-ribonucleoside in mRNA + H2O = a 5'-end diphospho-ribonucleoside in mRNA + 2 H+ + N7-methyl-GMP. Can also use (N7-methyl 5'-triphosphoguanosine)-ribonucleoside in mRNA as a substrate.
Identifier: GO:0140932
Synonyms: m(7)GpppN m(7)GMP phosphohydrolase activity; m(7)GpppX diphosphatase activity; m(7)GpppX pyrophosphatase activity
Parent terms: is a pyrophosphatase activity
Aspect: molecular function
Evidence codes: IEA electronic annotation; ISS sequence or structural similarity

Genes annotated directly (1):
- DCPS (decapping enzyme, scavenger): enables, IEA; ISS
